microRNA set: Atp6v0e
Species: Mus musculus
Database: miEAA, miRTarBase mature

microRNAs (1):
mmu-miR-124-3p
